Organism: Homo sapiens
Source: Harmonizome dataset COSMIC Cell Line Gene Mutation Profiles
Set type: cell line
Association: gene-cell line associations by mutation of gene in cell line
Measurement: gene mutation by data aggregation

Genes (243):
ABCA7, ABHD17A, ABTB3, ACSBG2, ACSM3, ADSS1, AFAP1, AGBL2, AHNAK2, AMER2, ANKLE2, ANKRD26, ANKRD6, ANKS3, APOB, ARHGAP31, ARID4A, ASH1L, ATP6V0A4, ATP6V1A, ATXN7L1, B3GLCT, BPTF, BRD10, BTNL2,
CA14, CAPN3, CARD11, CCBE1, CCNB1, CEP128, CEP250, CEP290, CEP350, CGAS, CHD5, CIC, CLEC7A, CLPTM1, COL18A1, COL5A1, COLEC11, CRACR2A, CRYBG3, CSMD1, CT47B1, CUL9, CX3CL1, CYP2A7, DAGLA,
DDX10, DDX60, DENND4A, DGCR8, DHRS2, DHRS9, DNAH17, DNAH9, DNAJA1, DNAJB11, DRC8, DYSF, DZIP1L, EHD1, EPHX1, ERCC2, ERN1, EVA1A, FAM187B, FAT2, FBH1, FCGR2A, FER, FGF19, FKBP9,
FLG, FOLH1, FOXR1, FRAS1, FUT3, GAB4, GDF5, GDF5-AS1, GDI2, GOLGA6A, GOLGA8F, GOLGB1, GPATCH4, GRID1, GRM3, GSC2, HCN4, HLTF, HNRNPU, HOXA4, HTATSF1, HYDIN, INSRR, KERA, KIF11,
KNG1, KRT31, KRTAP1-3, LAMC1, LOXHD1, LRP2, LRP3, LRRC52, MCM2, MCOLN1, MED14, MED20, MED23, MFSD8, MON2, MPEG1, MRPL1, MUC20, MUC4, MUS81, MYCBP2, MYH13, MYO1E, MYT1L, N4BP2,
NCKAP5, NCR2, NEDD4L, NLGN2, NLK, NME1-NME2, NME2, NOMO2, NOX4, NPNT, NRAS, NSRP1, NXPH4, OGDHL, OR2M5, OR2M7, OR6X1, OR9A2, P4HTM, PACC1, PCBP4, PCDHGC4, PCDHGC5, PCNT, PCNX2,
PDE4DIP, PDE7B, PDIA2, PIWIL1, PLA2R1, PLRG1, PNPLA1, PPL, PPRC1, PRR14L, PRR23B, PRRC2B, PSMA3, PTGR3, PTPRJ, PUF60, RAET1G, RALGAPB, RCBTB2, RECQL4, RERE, RIPK4, RNF25, RPL27A, RPS6KA4,
RPS6KB1, RTL9, RXRA, SDAD1, SDCBP2, SEC24A, SERPINC1, SEZ6L, SFMBT1, SGCG, SI, SIGLEC12, SLC12A4, SLC2A5, SLC36A4, SLC60A2, SLC7A4, SLFN11, SMYD1, SOS1, SOX9, SPATA31D1, SPATA31D4, SPTAN1, SQSTM1,
SSTR3, STARD9, STEAP1B, STK32B, SV2C, TACC2, TBCEL, TCFL5, TCHP, TJP1, TMEM119, TMEM78, TMPRSS5, TP63, TRANK1, TTN, UBE2D1, UBE2G1, UGT2B28, UNC13D, URB2, VCX3B, VPS72, VSTM5, WASHC2C,
WDR20, WDR26, WDR90, WIPI1, WWP1, ZBTB46, ZBTB47, ZDHHC13, ZFP37, ZNF229, ZNF280B, ZNF346, ZNF544, ZNF573, ZNF763, ZNF788P, ZNF812P, ZP1

Gene set: CHP-212
